S-adenosyl-L-methionine transmembrane transporter activity
Rattus norvegicus, Gene Ontology annotations

Enables the transfer of S-adenosylmethionine from one side of a membrane to the other. S-adenosylmethionine is S-(5'-adenosyl)-L-methionine, an important intermediate in one-carbon metabolism.

Identifier: GO:0000095
Synonyms: S-adenosyl methionine permease activity; S-adenosyl methionine transporter activity; S-adenosylmethionine permease activity; S-adenosylmethionine transmembrane transporter activity; SAM transmembrane transporter activity
Parent terms: is a sulfur compound transmembrane transporter activity
Child terms with annotated genes: S-adenosyl-L-methionine:S-adenosyl-L-homocysteine antiporter activity (1)
Aspect: molecular function
Evidence codes: IBA biological aspect of ancestor; IEA electronic annotation; ISO sequence orthology

Genes annotated directly (1):
- Slc25a26 (solute carrier family 25 member 26): enables, IBA; IEA; ISO
